Organism: Gallus gallus
Source: Gene Ontology annotations
Aspect: molecular function
Evidence codes: IEA electronic annotation; ISS sequence or structural similarity

Genes annotated directly (2):
- SLC2A14 (solute carrier family 2 member 14): enables, ISS
- SLC2A2 (solute carrier family 2 member 2): enables, IEA; ISS

Further genes annotated to more specific terms (1):
- SLC5A1 (solute carrier family 5 member 1)

GO term: galactose transmembrane transporter activity
Enables the transfer of galactose from one side of a membrane to the other. D-galactose is widely distributed in combined form in plants, animals and microorganisms as a constituent of oligo- and polysaccharides; it also occurs in galactolipids and as its glucoside in lactose and melibiose.
Identifier: GO:0005354
Parent terms: is a hexose transmembrane transporter activity
Child terms with annotated genes: galactose:sodium symporter activity (1)
